Organism: Mus musculus
Source: singleCellBase
Tissue: Testicle

Markers, PMID 31243281 (3):
Dppa3, Nanog, Sox2

Cell type: Germline pluripotency cells, Testicle
Papers: Developmental kinetics and transcriptome dynamics of stem cell specification in the spermatogenic lineage
